Organism: Danio rerio
Source: Gene Ontology annotations
Aspect: biological process
Evidence codes: IMP mutant phenotype

Genes annotated directly (2):
- notch1a (notch receptor 1a): acts upstream of or within, IMP PMID:14518000; IMP PMID:16876779
- dla (deltaA): acts upstream of or within, IMP PMID:10074451

GO term: hypochord development
The process whose specific outcome is the progression of the hypochord over time, from its formation to the mature structure. The hypochord is a transient rod-like structure in the embryos of fish, lampreys and amphibians that is located immediately ventral to the notochord. The hypochord may play a role in positioning the dorsal aorta.
Identifier: GO:0055016
Synonyms: subnotochordal rod development
Parent terms: is a tissue development; is a embryonic organ development
